Organism: Homo sapiens
Source: DSigDB
Evidence: text mining of abstracts

Genes named with it (55):
- PR@: PMID 23819366, 24641414, 20142598, 20229590, 24886512, 23238879
- PIK3CD (phosphatidylinositol-4,5-bisphosphate 3-kinase catalytic subunit delta): PMID 20664174, 23301057, 22422409, 20664172, 20664172, 22473592
- CDT1 (chromatin licensing and DNA replication factor 1): PMID 24332451, 23131698, 21075140, 21075140, 22624503, 24727322
- EGFR (epidermal growth factor receptor): PMID 24768699, 23529824, 21079958, 22553196, 22367239, 22968184
- CASP3 (caspase 3): PMID 21068143, 21614172, 22378048, 22875026, 22716997, 24528602
- TSPAN1 (tetraspanin 1): PMID 23221494, 23391115, 21893937, 22829240, 22797391, 21263089
- PHETA1 (PH domain containing endocytic trafficking adaptor 1): PMID 22785211, 24727322, 24398664, 21387258, 23538311, 21725052
- TAS2R62P (taste 2 receptor member 62, pseudogene): PMID 20970592, 23443728, 23146455, 21600381, 22210429, 20470887
- ATP6V0A2 (ATPase H+ transporting V0 subunit a2): PMID 23209032, 24668609, 24668609, 22544507, 22544507
- TCP1 (t-complex 1): PMID 21883896, 19815051, 22614626, 24050953, 20534247
- COG3 (component of oligomeric golgi complex 3): PMID 20664174, 23520486, 24914950, 23629727, 21087480, 24507059
- TP53 (tumor protein p53): PMID 23242809, 21064094, 20480226, 24133586, 23688587
- VEGFA (vascular endothelial growth factor A): PMID 21470068, 22209391, 22070021, 24688083, 22441644, 23014526
- NUP214 (nucleoporin 214): PMID 22333403, 21478817, 21384525, 22642473, 21839260, 21620038
- ERBB2 (erb-b2 receptor tyrosine kinase 2): PMID 24072232, 24176518, 21115425, 21730275, 24469856, 22865781
- TLK2 (tousled like kinase 2): PMID 20155724, 22890559, 21547705, 24403861, 24675508, 24756805
- RPS6KB1 (ribosomal protein S6 kinase B1): PMID 21320304, 23762622, 22828916, 22614071, 22294050, 23349989
- IL6 (interleukin 6): PMID 24927123, 19922952, 23958269, 21693288, 22345170, 20620527
- HLP (hyperkeratosis lenticularis perstans): PMID 20137762, 24332451, 21389905, 23426978, 22006179, 24522145
- XRCC1 (X-ray repair cross complementing 1): PMID 23180114, 24024788, 23273080, 21827395, 20164673, 21481584
- EIF4EBP1 (eukaryotic translation initiation factor 4E binding protein 1): PMID 23340172, 20532589, 23343749, 21320304, 23762622, 24914950
- DDR2 (discoidin domain receptor tyrosine kinase 2): PMID 21802830, 20512579, 22055147, 24524969, 24524969, 22986737
- PPARG (peroxisome proliferator activated receptor gamma): PMID 20471160, 21504330, 20499824, 23797151, 21944739, 21672194
- CD4 (CD4 molecule): PMID 23059401, 22210096, 20484893, 24674686, 20585280, 23222818
- CYP2C8 (cytochrome P450 family 2 subfamily C member 8): PMID 20041908, 23797529, 23131698, 21389905, 21389905, 22624503
- PTK2B (protein tyrosine kinase 2 beta): PMID 23267124, 24861776, 23054937, 24011786, 24648755, 22461124
- CD8A (CD8 subunit alpha): PMID 24704664, 20585280, 23222818, 24038990, 22311717, 23582881
- ALB (albumin): PMID 23453404, 24907720, 19660439, 20832540, 23669368, 20470887
- PTEN (phosphatase and tensin homolog): PMID 22422409, 23471917, 22890559, 22473592, 23714559, 21358673
- ESR1 (estrogen receptor 1): PMID 23299092, 23933149, 22133994, 24861776, 23499266, 23714446
- IFNA17 (interferon alpha 17): PMID 23819366, 22729601, 20418203, 24183081, 19952729, 23070386
- SST (somatostatin): PMID 22787579, 22292707, 23047256, 23227348, 23863723, 24451747
- KIT (KIT proto-oncogene, receptor tyrosine kinase): PMID 23507600, 20038218, 21192792, 21470066, 24324073, 24190702
- RAPGEF5 (Rap guanine nucleotide exchange factor 5): PMID 20846241, 24502384, 21697773, 23279564, 22812414, 22466910
- NR4A1 (nuclear receptor subfamily 4 group A member 1): PMID 23253223, 23443928, 23499266, 25010761, 22553196, 22494933
- AURKB (aurora kinase B): PMID 21210335, 23408390, 20830316, 20637355, 20733555, 22562196
- INS (insulin): PMID 24952391, 22435528, 20230539, 21144968, 24367043, 21482586
- HBB (hemoglobin subunit beta): PMID 21693289, 20832540, 22318246, 23710603, 20549832, 22908172
- LDHA (lactate dehydrogenase A): PMID 24321256, 21807103, 20145128, 22438405, 22329200, 20133293
- EIF4A1 (eukaryotic translation initiation factor 4A1): PMID 23407561, 21320304, 23762622, 24074921, 23673108, 23673108
- IGFBP1 (insulin like growth factor binding protein 1): PMID 22342683, 23345981, 22828916, 21492074, 21492074, 19965918
- KDR (kinase insert domain receptor): PMID 20531964, 20499824, 20418203, 21944739, 21672194, 24176518
- CYREN (cell cycle regulator of NHEJ): PMID 24311643, 24729041, 22084164, 23207615, 23861991, 21487053
- SETD2 (SET domain containing 2, histone lysine methyltransferase): PMID 21614172, 22785211, 22087262, 22156546, 24903015, 24324073
- FLT1 (fms related receptor tyrosine kinase 1): PMID 23797151, 23239853, 25076341, 20647700, 20711245, 22363115
- HRAS (HRas proto-oncogene, GTPase): PMID 20664174, 22342683, 20664172, 23743569, 23520486, 23155392
- IL2 (interleukin 2): PMID 20805478, 23371277, 20647700, 23726630, 24945651, 20215359
- EGF (epidermal growth factor): PMID 24108668, 24362951, 23735704, 22565119, 24648755, 22461124
- PDGFRB (platelet derived growth factor receptor beta): PMID 23507600, 24524969, 20012337, 20215359, 21129617, 24324073
- PAX3 (paired box 3): PMID 22087262, 20508912, 22383759, 20563661, 23075476
- MTOR (mechanistic target of rapamycin kinase): PMID 20172342, 21468754, 22986894, 21470068, 24092385, 20166206
- IL10 (interleukin 10): PMID 20805478, 20836616, 23278479, 23278479, 22816666, 23769029
- TAS2R63P (taste 2 receptor member 63, pseudogene): PMID 20360931, 24768699, 20347502, 20890178, 20630061
- TSC1 (TSC complex subunit 1): PMID 22923433, 21806479, 21806479, 23471917, 23812052, 23812052
- ABCA1 (ATP binding cassette subfamily A member 1): PMID 25014496, 20564157, 20836616, 24263107, 24333502, 23305097

Compound: Everolimus
